Organism: Homo sapiens
Source: Gene Ontology annotations
Aspect: biological process
Further genes annotated only to more specific terms: 1004
Evidence codes: IBA biological aspect of ancestor; ISS sequence or structural similarity

Genes annotated directly (2):
- KIF17 (kinesin family member 17): involved in, IBA
- NPHP1 (nephrocystin 1): involved in, ISS

GO term: cell projection organization
A process that is carried out at the cellular level which results in the assembly, arrangement of constituent parts, or disassembly of a prolongation or process extending from a cell, e.g. a flagellum or axon.
Identifier: GO:0030030
Synonyms: cell projection organisation
Parent terms: is a cellular component organization
Child terms with annotated genes: cell projection assembly (415); cell projection morphogenesis (384); plasma membrane bounded cell projection organization (1000)
